MAST3 (microtubule associated serine/threonine kinase 3)
Homo sapiens, KEA3, HIPPIE library

Content: binding partners from HIPPIE

Interacting proteins (104):
AGAP1, ANKRD34A, APOL2, ATP5F1B, BTRC, C1QBP, CALU, CAMSAP2, CBY1, CDC25B, CDC25C, CDK16, CGN, CKAP4, CNTNAP4, CSNK2A1, DCLK1, DDX21, DDX5, DENND1A, DENND4A, DENND4C, DEPDC1B, DRG1, EIF2A,
EIF2S1, EIF2S2, EIF4E2, FAM110A, FAM110B, FAM53C, FBXW11, GAB2, GIGYF1, GIGYF2, HDAC4, HDAC7, HNRNPA0, HNRNPM, INPP5E, KCTD3, KIF13B, KIF1B, KIF1C, KSR1, LARP1, LIMA1, LMNA, LPIN3, LRFN1,
LRRC59, MAGI1, MAPKAP1, MELK, MRPS31, NADK, NAV1, NF1, OSBPL6, PARP1, PCBP1, PHLDB2, PKP2, PKP3, PLEKHA5, PLEKHA7, POLR2F, PPM1H, PPP6C, PRKAA1, PRKAA2, PRKAB1, PRKAB2, PRKAG1, PRPSAP2,
PTEN, PTPN13, PTPN14, PYM1, RAB11FIP2, RALGPS2, RASAL2, RPL37, RPS21, RPTOR, RTKN, SH3PXD2A, SH3RF3, SIPA1L1, SRGAP2, SRSF12, STARD13, SYDE1, TANC2, TESK2, TIAM1, TRIM25, TRIM28, USP21, XRCC5,
XRCC6, YWHAH, ZC3HAV1, ZNF638
